Organism: Homo sapiens
Source: Harmonizome dataset Pathway Commons Protein-Protein Interactions
Set type: interacting protein
Association: protein-protein associations from low-throughput or high-throughput protein-protein interaction data
Measurement: association by data aggregation

Genes (65):
- NCOA2 (nuclear receptor coactivator 2)
- HDAC7 (histone deacetylase 7)
- E2F2 (E2F transcription factor 2)
- HDAC1 (histone deacetylase 1)
- E2F1 (E2F transcription factor 1)
- MAPK11 (mitogen-activated protein kinase 11)
- ASCL1 (achaete-scute family bHLH transcription factor 1)
- MAPK12 (mitogen-activated protein kinase 12)
- VGLL4 (vestigial like family member 4)
- PHB1 (prohibitin 1)
- VGLL2 (vestigial like family member 2)
- PLA2G12A (phospholipase A2 group XIIA)
- MYOD1 (myogenic differentiation 1)
- YWHAH (tyrosine 3-monooxygenase/tryptophan 5-monooxygenase activation protein eta)
- YWHAG (tyrosine 3-monooxygenase/tryptophan 5-monooxygenase activation protein gamma)
- SUMO1 (small ubiquitin like modifier 1)
- COPS5 (COP9 signalosome subunit 5)
- PPP2R2A (protein phosphatase 2 regulatory subunit Balpha)
- EP300 (EP300 lysine acetyltransferase)
- YWHAZ (tyrosine 3-monooxygenase/tryptophan 5-monooxygenase activation protein zeta)
- HIPK2 (homeodomain interacting protein kinase 2)
- TBL1XR1 (TBL1X/Y related 1)
- CDK1 (cyclin dependent kinase 1)
- TEAD1 (TEA domain transcription factor 1)
- UBC (ubiquitin C)
- RB1 (RB transcriptional corepressor 1)
- EPAS1 (endothelial PAS domain protein 1)
- YWHAE (tyrosine 3-monooxygenase/tryptophan 5-monooxygenase activation protein epsilon)
- MAP3K7 (mitogen-activated protein kinase kinase kinase 7)
- TFDP1 (transcription factor Dp-1)
- HDAC2 (histone deacetylase 2)
- SMAD2 (SMAD family member 2)
- MYLK2 (myosin light chain kinase 2)
- HDAC4 (histone deacetylase 4)
- CSNK2A1 (casein kinase 2 alpha 1)
- YWHAQ (tyrosine 3-monooxygenase/tryptophan 5-monooxygenase activation protein theta)
- NCOR1 (nuclear receptor corepressor 1)
- MYOG (myogenin)
- SFN (stratifin)
- MAPK13 (mitogen-activated protein kinase 13)
- CCNB1 (cyclin B1)
- TWIST2 (twist family bHLH transcription factor 2)
- TFDP2 (transcription factor Dp-2)
- SOX18 (SRY-box transcription factor 18)
- YWHAB (tyrosine 3-monooxygenase/tryptophan 5-monooxygenase activation protein beta)
- APPL1 (adaptor protein, phosphotyrosine interacting with PH domain and leucine zipper 1)
- NOTCH1 (notch receptor 1)
- SPTBN1 (spectrin beta, non-erythrocytic 1)
- NCOR2 (nuclear receptor corepressor 2)
- TFCP2 (transcription factor CP2)
- HDAC5 (histone deacetylase 5)
- HDAC3 (histone deacetylase 3)
- HDAC8 (histone deacetylase 8)
- SIRT1 (sirtuin 1)
- SP1 (Sp1 transcription factor)
- MAPK14 (mitogen-activated protein kinase 14)
- HDAC9 (histone deacetylase 9)
- MAPK7 (mitogen-activated protein kinase 7)
- UBE2I (ubiquitin conjugating enzyme E2 I)
- TCF3 (transcription factor 3)
- TBL1X (transducin beta like 1 X-linked)
- IFRD1 (interferon related developmental regulator 1)
- MEF2D (myocyte enhancer factor 2D)
- E2F3 (E2F transcription factor 3)
- GATA4 (GATA binding protein 4)

Gene set: MEF2C
myocyte enhancer factor 2C. This locus encodes a member of the MADS box transcription enhancer factor 2 (MEF2) family of proteins, which play a role in myogenesis. The encoded protein, MEF2 polypeptide C, has both trans-activating and DNA binding activities. This protein may play a role in maintaining the differentiated state of muscle cells. Mutations and deletions at this locus have been associated with severe mental retardation, stereotypic movements, epilepsy, and cerebral malformation. Alternatively spliced transcript variants have been described. [provided by RefSeq, Jul 2010] (NCBI Entrez Gene Database, 4208)
Link: http://www.ncbi.nlm.nih.gov/gene/4208
